Organism: Canis lupus familiaris
Source: Gene Ontology annotations
Aspect: cellular component
Evidence codes: IBA biological aspect of ancestor; IEA electronic annotation; ISS sequence or structural similarity

Genes annotated directly (2):
- HAUS6 (HAUS augmin like complex subunit 6): is active in, IBA | located in, IEA
- TUBG1 (tubulin, gamma 1): located in, IEA; ISS

Genes annotated directly: located in, IEA (5):
CLTC, HAUS5, CEP295, HAUS2, MAP1S

GO term: mitotic spindle microtubule
Any microtubule that is part of a mitotic spindle; anchored at one spindle pole.
Identifier: GO:1990498
Parent terms: is a spindle microtubule; part of mitotic spindle
